site of polarized growth
Bos taurus, Gene Ontology annotations

Any part of a cell where non-isotropic growth takes place.

Identifier: GO:0030427
Parent terms: is a cellular anatomical structure
Child terms with annotated genes: growth cone (76); growing cell tip (1)
Aspect: cellular component
Evidence codes: IBA biological aspect of ancestor

Genes annotated directly (2):
- DBNL (drebrin like): is active in, IBA
- COTL1 (coactosin like F-actin binding protein 1): is active in, IBA

Further genes annotated to more specific terms (77):
- ABITRAM (actin binding transcription modulator)
- ADGRL1 (adhesion G protein-coupled receptor L1)
- ANG (angiogenin, ribonuclease, RNase A family, 5)
- APP (amyloid beta precursor protein)
- BASP1 (brain abundant membrane attached signal protein 1)
- CBARP (CACN subunit beta associated regulatory protein)
- CDK5 (cyclin dependent kinase 5)
- CDK5R1 (cyclin dependent kinase 5 regulatory subunit 1)
- CDK5R2 (cyclin dependent kinase 5 regulatory subunit 2)
- CFL1 (cofilin 1)
- CIB1 (calcium and integrin binding 1)
- CIB2 (calcium and integrin binding family member 2)
- CIB3 (calcium and integrin binding family member 3)
- CNR1 (cannabinoid receptor 1)
- COBL (cordon-bleu WH2 repeat protein)
- COPA (COPI coat complex subunit alpha)
- COPG2 (COPI coat complex subunit gamma 2)
- CRMP1 (collapsin response mediator protein 1)
- CRTAC1 (cartilage acidic protein 1)
- CXADR (CXADR Ig-like cell adhesion molecule)
- CYTH2 (cytohesin 2)
- DNM2 (dynamin 2)
- DSCAM (DS cell adhesion molecule)
- DTNBP1 (dystrobrevin binding protein 1)
- DVL1 (dishevelled segment polarity protein 1)
- ELAVL4 (ELAV like RNA binding protein 4)
- EPS8 (EGFR pathway substrate 8, signaling adaptor)
- EXOC3 (exocyst complex component 3)
- EXOC8 (exocyst complex component 8)
- FKBP15 (FKBP prolyl isomerase family member 15)
- FKBP4 (FKBP prolyl isomerase 4)
- FLRT3 (fibronectin leucine rich transmembrane protein 3)
- FMR1 (Fragile X messenger ribonucleoprotein 1)
- GAP43 (growth associated protein 43)
- GPM6A (glycoprotein M6A)
- GRM6 (glutamate metabotropic receptor 6)
- GSK3B (glycogen synthase kinase 3 beta)
- IGF2BP1 (insulin like growth factor 2 mRNA binding protein 1)
- INPP5J (inositol polyphosphate-5-phosphatase J)
- KIF21A (kinesin family member 21A)
- KIF5C (kinesin family member 5C)
- L1CAM (L1 cell adhesion molecule)
- LAMP5 (lysosomal associated membrane protein family member 5)
- LRIG2 (leucine rich repeats and immunoglobulin like domains 2)
- LRRK2 (leucine rich repeat kinase 2)
- LRRTM1 (leucine rich repeat transmembrane neuronal 1)
- MAP3K12 (mitogen-activated protein kinase kinase kinase 12)
- MAPK8IP3 (mitogen-activated protein kinase 8 interacting protein 3)
- MYH14 (myosin heavy chain 14)
- MYO9A (myosin IXA)
- NDRG2 (NDRG family member 2)
- NGEF (neuronal guanine nucleotide exchange factor)
- NGFR (nerve growth factor receptor)
- PALLD (palladin, cytoskeletal associated protein)
- PSEN1 (presenilin 1)
- PTPRS (protein tyrosine phosphatase receptor type S)
- RASGRF1 (Ras protein specific guanine nucleotide releasing factor 1)
- SCN11A (sodium voltage-gated channel alpha subunit 11)
- SETX (senataxin)
- SHTN1 (shootin 1)
- SIGMAR1 (sigma non-opioid intracellular receptor 1)
- SIRT2 (sirtuin 2)
- SMN2 (survival of motor neuron 2, centromeric)
- SNAP25 (synaptosome associated protein 25)
- SNCA (synuclein alpha)
- STMN3 (stathmin 3)
- SYAP1 (synapse associated protein 1)
- TAOK2 (TAO kinase 2)
- TBC1D24 (TBC1 domain family member 24)
- TENM2 (teneurin transmembrane protein 2)
- TOR1A (torsin family 1 member A)
- TUBB3 (tubulin beta 3 class III)
- TWF2 (twinfilin actin binding protein 2)
- WDR47 (WD repeat domain 47)
- WHRN (whirlin)
- ZFYVE27 (zinc finger FYVE-type containing 27)
- ZPR1 (ZPR1 zinc finger)
